hsa-miR-5195-3p
Homo sapiens, ENCORI (starBase), predicted sites supported by Argonaute CLIP-seq

Targets (833):
ROBO4, FXR1, SENP2, ASAP2, IGF1R, FYCO1, SEMA3A, TGFB2, ARPC5, VANGL1, YWHAG, PTBP3, CTDNEP1, B3GLCT, BZW1, TMEM222, CREB3L2, RBM20, ADARB1, PALS1, HS6ST2, AP001931.2, SIK2, ACTG1, PTAR1,
TNFRSF11B, EIF4B, ATXN7L3, PTPN12, HLTF, BAZ2A, PDCD4, GMFB, WDFY1, NAP1L1, KRAS, AUTS2, ZBTB10, YWHAE, SLC1A4, MMP16, PRLR, NAA15, CALU, NXPE3, SNTB2, SRSF1, CLCN4, KIAA0040, NET1,
SPATS2, PEX2, ATM, ANKRD28, TRAPPC11, REST, RAB3C, ERLIN1, ERBB3, PKIA, HOXB6, NOVA2, DDI2, CAPZB, E2F3, SLC25A25, NLN, MACF1, ATXN2L, ATP9A, PRKD3, EEF1G, GABARAPL2, P4HA1, FLT1,
EPS15, AC093525.2, FEM1C, TGFBR2, MRAS, SLC26A2, LCP1, ITGB8, TMEM135, ZFYVE26, VPS26A, AGFG1, STC1, TBPL1, RAPGEF2, RPS6, AC093884.1, ATXN7, SUN1, NCR3LG1, LASP1, AKIRIN1, MTUS1, SNX8, SULF1,
SUCO, POGZ, TAOK1, FGF5, UBA2, DIS3, BCL6, SLC16A1, CPSF4, TERF2, TFRC, POU2F1, AP1S3, VEGFA, TPM3, SNW1, BTN2A2, CCNJ, SLC25A44, SHTN1, BCR, MYRF, EIF5, MGAT4B, ANKRD50,
BLTP1, MRTFB, KIF21A, TMA16, SFXN1, SELENOI, NPAS2, STAM, STMP1, CLCN3, RUNX3, XPNPEP3, SLC38A2, LARP4B, ZNF195, VDAC3, DENND5B, ATP6V0C, PRR14L, EFNA3, CAMSAP2, SPTY2D1, GCLM, EFNA1, IPMK,
HSPA4, HYCC2, MTMR3, YIPF6, HTATSF1, MAP4K4, PPP6C, EPB41L5, LIN7C, MRS2, YES1, KMT2C, ROCK1, NAA50, ZNF302, ZNF765, ACTL6A, SOX11, GOLM2, NUAK1, RCAN1, DERA, TMEM123, IRS2, TMEM178A,
RAB14, ATP2A2, CEP78, CCDC88A, SHOC2, ZNF521, UGCG, KLHL15, MPZL1, PANK3, SLC16A2, FHIP2A, ESCO2, MRRF, SORL1, ARAP3, PCBP2, DTX4, FZD6, RBM25, TRIP11, ZBED6, VPS26C, CLCN5, ZNF441,
ITGA3, ZNF813, AKAP9, BCL10, SIKE1, ZNF91, ATRX, ELK4, CCZ1, CDR2L, NUS1, PCDH1, EIF4A2, MLEC, FSCN1, TRIM65, ATAD2, PRDM1, GTPBP10, DUSP6, USP31, ARHGEF12, CCNL1, SH3BP5, TBC1D14,
PTK2, GOLM1, MPZL2, ZNF24, SRGAP1, CLIP1, PPP2R1B, TRAM1, PSMA6, ALPK3, CAV2, ZC3H18, LPGAT1, MYCT1, CNOT6L, LDB1, AL033529.1, WWC2, ELMO1, MAVS, AP1G1, NCEH1, CNOT12, BTG1, LHFPL2,
UBXN4, ZNF711, INIP, FAM3C, PAK1, ZBTB42, INO80D, ZNF585B, MAGI2, UBTD2, PXN, SOS2, CDK6, GPRC5A, TCF4, SMARCA5, APPBP2, MBNL3, LCOR, HOXA5, FLI1, VMA21, FLVCR1, EARS2, SMURF2,
THRAP3, CLIP3, ANKRD13B, MIOS, MAP2K4, CYFIP2, BAZ1B, GLIPR1, BLOC1S2, PDGFC, KPNB1, U2AF2, SP3, VGLL4, ELK3, TXLNG, IRAK2, TLE4, DPY19L4, AP002990.1, FKTN, ZNF493, RBM47, ZNF100, TJP1,
ODF2, ZNF708, SERPINE1, ZFP90, PDE7A, BLOC1S5-TXNDC5, NRCAM, SLC30A9, CRNKL1, POFUT2, ARL10, AC099811.2, MAGT1, DPYSL2, MBP, PCYOX1, HELLS, NIPA1, PEG10, FRMD4A, FAM156B, ZBTB46, LRP6, USP46, FOXO1,
MAP3K5, IREB2, SMAD5, GPR180, FLNB, NDUFS1, SCN2A, CD36, RLIM, ZHX2, CCN2, TET2, MAP3K1, CLASP2, ZNF561, ANKFY1, ATP13A2, RPS6KB1, SATB2, CRIM1, QKI, GFOD1, SLC1A2, OS9, ARHGAP24,
FAM135A, CELSR1, ZNF480, UBR4, CRYBG1, LINGO1, RAPH1, SS18, TMEM9B, EEF1AKMT2, SNTB1, ERF, ACTR2, POGK, ABHD2, SBF2, RNF213, NRIP3, NYNRIN, CASZ1, USP37, S100A16, KIF5B, CCDC85A, MBTD1,
REV3L, NDRG2, AL031681.2, MYO5A, GLIS3, ANO6, N4BP2L2, ETS2, BLOC1S6, NDST1, CCZ1B, GOLGB1, SOCS4, KIF3A, DDAH1, ABAT, GET1, CYB561, UBE2W, KATNBL1, ZBTB33, NAA40, SSH2, USP32, CYRIA,
UBA52, ZNF124, GUCY1A2, RYR2, ZBTB6, RTKN, ZFYVE9, UBA6, SH3RF1, MTDH, ZNF226, PSAT1, KHNYN, MRGBP, VAMP4, GCA, IVNS1ABP, IKZF2, FNDC3A, INHBB, DDX31, TM9SF4, LAMTOR5, ZNF669, GPBP1,
SOX4, AC005324.3, GRPEL2, CNEP1R1, GNB1, ZBTB8A, FN1, CMTM8, PURB, ARHGAP5, MBLAC2, ZNF202, EML4, ACVR1B, ABCE1, FGFBP3, NRAS, ZFHX4, DHX15, BAG4, APH1B, MTX3, SOX9, DPP7, ARL3,
SIRT1, ZFP1, SNX24, H2AZ2, HDAC7, PACC1, ZSWIM6, NCSTN, GFPT2, ACTR1A, AP3M2, PHACTR4, ODR4, FNBP1, FAM174C, FAM222B, AREL1, PRTG, EDRF1, RBM6, MFGE8, GIGYF1, MAP1LC3B, PRKDC, ZNF106,
STT3A, NME1, ONECUT2, SEC62, TMOD2, FRS2, CBFB, TMOD3, OAS3, TLCD5, PDE4D, DDX54, PAFAH1B1, TGFBR1, ADD3, ZNF439, EIF5B, AL121594.1, F11R, SP4, ALDH1L2, HECTD1, KAT6A, SLC5A6, TRIM2,
ACBD3, TNFRSF10B, MZT1, AGO1, USP24, HIC2, CEP95, FAM156A, RNF38, PAFAH1B2, RASA1, HSD17B4, PLXNA2, ZCCHC2, RBM3, SLC4A10, IRS1, HGH1, ARHGAP12, ZNF550, PPP4R2, POMT2, RINT1, SIRPA, FBXO28,
NUP58, PIK3CB, XPO1, VEZF1, MAP3K3, ZNF791, PFAS, IL1RAP, UBR7, ALS2, DIP2A, SLC25A30, ATF1, KLHL31, ARFGEF1, RREB1, PMP22, GANAB, RASSF2, RUFY2, PLS3, C12orf76, CCND2, YTHDC1, ZNF468,
MAF, MYCN, HEXIM1, H2AX, BIRC2, CLINT1, ZNF704, SLC7A1, ARHGAP21, SP9, MAP3K11, AFF4, STK38L, HIPK2, TAGLN2, CHRNB2, SFN, KLF5, PURA, DYRK1B, CEMIP2, BICC1, AC015813.2, AKAP12, TTL,
SSR1, ZCCHC14, ZNF101, KIAA1958, SPOPL, MRPL17, ZBTB20, CDC27, FAM110C, FNDC3B, G3BP1, KLF4, SYNJ1, ENC1, PAPSS2, PLXND1, AP3S1, NR1D2, ZNF107, MIER3, HNRNPH2, CLDN12, FZD4, SMAD4, ADAM19,
APH1A, MARCKS, GABARAPL1, TRIO, ZNF570, GPI, COX4I1, AP2B1, DYRK1A, MOSPD2, PHACTR2, TSKU, BCAT1, ZNF286A, CAD, CTNND1, ENSA, TMEM167A, HOXC11, UBE2Q1, GPD2, ATP11A, C5orf15, RBPMS2, AGAP1,
INTS6, FBXL4, ARF6, ATF7IP, AKR1B1, NFIA, NOTCH2, SPTLC2, MARK2, ANKRD52, ECE1, HILPDA, SMC1A, ZNF516, NUFIP2, SRRM2, RC3H1, HMGCR, MYL12A, ZBTB45, DAB2, STK40, XRN1, RNF187, TMOD1,
SERINC5, M6PR, TRMT2B, THUMPD3, MUC3A, PAN2, ACTB, PODXL, CPEB3, NHSL3, KPNA4, ARHGAP17, ABHD17C, RRAGD, TCTN1, ANAPC5, AARS1, EIF3G, RASGRF1, UNC119B, CBL, RAB5C, ARHGAP29, SPSB4, SESN3,
SACS, OSBPL9, MIMS1, DLG4, GRB10, ACBD5, MAP3K21, SLC12A6, EIF2AK1, ARL6IP5, SP1, HNRNPC, PHKB, SLC25A36, HHEX, CFL2, NUCLEOLIN, SON, RAPGEF3, CC2D1B, UBTF, XPO7, ERBB4, RHBDF2, TXNDC5,
PLCL2, PRKX, SNX27, KLHL28, LARP4, GATAD1, SLC25A23, LOX, YTHDF2, KDM3B, CELF1, TRIQK, ABRACL, TSPAN6, NIN, BRCC3, DDX21, SETX, CD93, RAB21, RC3H2, SLC11A2, CCDC59, PPP3CA, PSMD2,
NRARP, TNPO1, MYO6, ANKS6, PGM3, TMEM63B, CAND1, TTC14, ARF3, VAPA, MDFIC, HYCC1, ZNF117, COXFA4, CEP350, CLOCK, IMP3, FMNL2, TPT1, PPP1R9A, SH2B3, ZC3H11A, NUCKS1, ZNF525, SLC16A3,
ZNF273, MED13, ZC3H12C, CCDC28A, GRM5, RAB18, RFX4, BRWD3, STIM2, CHP1, SLC27A1, ZKSCAN1, GOPC, GINS3, BRI3BP, UHMK1, QSER1, NDFIP2, C11orf58, LMBRD2, PAIP2B, MOCS2, PRXL2B, PTP4A2, ZNF451,
AGPAT3, CRKL, MBD1, SH2D4A, DST, ELOVL6, TAX1BP1, PSD3, GIT1, TRIM36, MOSMO, TRIM52, ZNF589, CASTOR2, TFG, NFAT5, IPO8, CACNB2, EDEM1, FAM107B, SMAD3, CLTC, NAMPT, LRIG3, ESR1,
FOXF2, JOSD1, ZNF138, MFAP3, STAU2, ELF2, MBD2, DLC1, ARID2, DIS3L, EXOC8, MAPK9, ZDHHC7, SWAP70, RBM12, CCN1, FYRD1, RBM23, CTNNBIP1, SRSF6, ARL5B, SH3PXD2A, WDR17, RAD23B, KLF11,
ABCA1, PLAGL2, ITPRIPL2, ADNP, NFIB, LMNB2, NTN4, PDE8A
